Organism: Homo sapiens
Source: Probes & Drugs

Targets (14):
- FFP: biochemical pActivity 4.15
- LEF: biochemical pActivity 4.9
- MAPT (microtubule associated protein tau): biochemical pActivity 4.65
- CYP3A4 (cytochrome P450 family 3 subfamily A member 4): biochemical pActivity 5.6
- HTR1B (5-hydroxytryptamine receptor 1B): agonist; biochemical pActivity 8.7
- ALDH1A1 (aldehyde dehydrogenase 1 family member A1): biochemical pActivity 4.5
- KMT2A (lysine methyltransferase 2A): biochemical pActivity 4.4
- HPGD (15-hydroxyprostaglandin dehydrogenase): biochemical pActivity 4.55
- CYP2C19 (cytochrome P450 family 2 subfamily C member 19): biochemical pActivity 4.9
- CYP1A2 (cytochrome P450 family 1 subfamily A member 2): biochemical pActivity 6.9
- MEN1 (menin 1): biochemical pActivity 4.4
- KDM4E (lysine demethylase 4E): biochemical pActivity 4.6
- HSD17B10 (hydroxysteroid 17-beta dehydrogenase 10): biochemical pActivity 4.5
- CYP2C9 (cytochrome P450 family 2 subfamily C member 9): biochemical pActivity 5.0

Compound: CP94253
